Gene set: ovarian cyst
Species: Homo sapiens
Database: Harmonizome dataset TISSUES Text-mining Tissue Protein Expression Evidence Scores
Description: Ovarian cysts are small fluid-filled sacs that develop in a woman's ovaries. (BRENDA Tissue and Enzyme Source Ontology, BTO_0005122)
Set type: tissue
Association: protein-tissue associations from automated text-mining of biomedical literature
Measurement: association by text-mining

Genes (114):
- GNRH1 (gonadotropin releasing hormone 1)
- WFDC2 (WAP four-disulfide core domain 2)
- SEH1L (SEH1 like nucleoporin)
- AMH (anti-Mullerian hormone)
- RMI2 (RecQ mediated genome instability 2)
- POLD2 (DNA polymerase delta 2, accessory subunit)
- RMI1 (RecQ mediated genome instability 1)
- FGFBP2 (fibroblast growth factor binding protein 2)
- SAA4 (serum amyloid A4, constitutive)
- PAEP (progestagen associated endometrial protein)
- CYP19A1 (cytochrome P450 family 19 subfamily A member 1)
- INHA (inhibin subunit alpha)
- ASTL (astacin like metalloendopeptidase)
- CYP17A1 (cytochrome P450 family 17 subfamily A member 1)
- FOLR1 (folate receptor alpha)
- PRKAR1A (protein kinase cAMP-dependent type I regulatory subunit alpha)
- PRL (prolactin)
- POMC (proopiomelanocortin)
- ARID1A (AT-rich interaction domain 1A)
- STAR (steroidogenic acute regulatory protein)
- SSR2 (signal sequence receptor subunit 2)
- PURA (purine rich element binding protein A)
- TUBGCP4 (tubulin gamma complex component 4)
- ESR1 (estrogen receptor 1)
- SLC7A6 (solute carrier family 7 member 6)
- FOLR2 (folate receptor beta)
- SPEN (spen family transcriptional repressor)
- PGF (placental growth factor)
- PGR (progesterone receptor)
- RBM15 (RNA binding motif protein 15)
- FKBP10 (FKBP prolyl isomerase 10)
- OGFR (opioid growth factor receptor)
- PRSS1 (serine protease 1)
- SHBG (sex hormone binding globulin)
- LGALS7 (galectin 7)
- PIK3R1 (phosphoinositide-3-kinase regulatory subunit 1)
- PZP (PZP alpha-2-macroglobulin like)
- AFM (afamin)
- NDUFS2 (NADH:ubiquinone oxidoreductase core subunit S2)
- PPCS (phosphopantothenoylcysteine synthetase)
- CYP51A1 (cytochrome P450 family 51 subfamily A member 1)
- RAB5A (RAB5A, member RAS oncogene family)
- INS (insulin)
- FSHR (follicle stimulating hormone receptor)
- LAMA3 (laminin subunit alpha 3)
- OVGP1 (oviductal glycoprotein 1)
- IGF1 (insulin like growth factor 1)
- RIPK2 (receptor interacting serine/threonine kinase 2)
- CDKN1C (cyclin dependent kinase inhibitor 1C)
- EHF (ETS homologous factor)
- CNBP (CCHC-type zinc finger nucleic acid binding protein)
- CBARP (CACN subunit beta associated regulatory protein)
- MASP2 (MBL associated serine protease 2)
- FANCL (FA complementation group L)
- CCNG1 (cyclin G1)
- S100A8 (S100 calcium binding protein A8)
- UCN (urocortin)
- NF1 (neurofibromin 1)
- GNAS (GNAS complex locus)
- HSD11B1 (hydroxysteroid 11-beta dehydrogenase 1)
- ZFPM2 (zinc finger protein, FOG family member 2)
- NDUFB9 (NADH:ubiquinone oxidoreductase subunit B9)
- TRPC6 (transient receptor potential cation channel subfamily C member 6)
- HOXA5 (homeobox A5)
- CXCL8 (C-X-C motif chemokine ligand 8)
- TNFSF8 (TNF superfamily member 8)
- BRCA1 (BRCA1 DNA repair associated)
- GALK1 (galactokinase 1)
- PIK3CA (phosphatidylinositol-4,5-bisphosphate 3-kinase catalytic subunit alpha)
- MUC5B (mucin 5B, oligomeric mucus/gel-forming)
- ACOT7 (acyl-CoA thioesterase 7)
- AREG (amphiregulin)
- CTSB (cathepsin B)
- PTGFR (prostaglandin F receptor)
- TFPI2 (tissue factor pathway inhibitor 2)
- SEM1 (SEM1 26S proteasome subunit)
- HEXD (hexosaminidase D)
- GALT (galactose-1-phosphate uridylyltransferase)
- RHEB (Ras homolog, mTORC1 binding)
- IGFBP2 (insulin like growth factor binding protein 2)
- FANCD2 (FA complementation group D2)
- IL33 (interleukin 33)
- MMP8 (matrix metallopeptidase 8)
- S100A9 (S100 calcium binding protein A9)
- XPNPEP1 (X-prolyl aminopeptidase 1)
- KRT4 (keratin 4)
- SPINK1 (serine peptidase inhibitor Kazal type 1)
- COL1A2 (collagen type I alpha 2 chain)
- GALP (galanin like peptide)
- FST (follistatin)
- FTL (ferritin light chain)
- GSTP1 (glutathione S-transferase pi 1)
- ARNT (aryl hydrocarbon receptor nuclear translocator)
- FTH1 (ferritin heavy chain 1)
- SERPINA5 (serpin family A member 5)
- CIB1 (calcium and integrin binding 1)
- CA12 (carbonic anhydrase 12)
- GH1 (growth hormone 1)
- MUC6 (mucin 6, oligomeric mucus/gel-forming (gene/pseudogene))
- HLA-DMA (major histocompatibility complex, class II, DM alpha)
- APOA2 (apolipoprotein A2)
- APOC3 (apolipoprotein C3)
- OAT (ornithine aminotransferase)
- AFP (alpha fetoprotein)
- CSH1 (chorionic somatomammotropin hormone 1)
- GLB1 (galactosidase beta 1)
- CSH2 (chorionic somatomammotropin hormone 2)
- CST3 (cystatin C)
- CTSS (cathepsin S)
- XIAP (X-linked inhibitor of apoptosis)
- CXCL1 (C-X-C motif chemokine ligand 1)
- CCNB1 (cyclin B1)
- MMP13 (matrix metallopeptidase 13)
- ZHX2 (zinc fingers and homeoboxes 2)
